# GOBP_HORMONE_TRANSPORT

Organism: Homo sapiens
Source: MSigDB 2026.2.Hs, GO biological process

hormone transport

Members (292):
AACS, ABAT, ABCA12, ABCC8, ACSL4, ADCY5, ADCY8, ADCYAP1, ADORA1, ADRA2A, ADRA2C, AGT, AGTR1, AIMP1, ALDOA, ALOX5, ANXA1, ARRB1, AVP, BAD, BAIAP3, BLK, BMAL1, BMP6, BMP8A,
BRSK2, BTK, C1QTNF1, C1QTNF3, C2CD2L, CACNA2D1, CACNG4, CAMK2G, CAMP, CAPN10, CARTPT, CASR, CCKAR, CCL5, CCN3, CD38, CDK16, CELA2A, CGA, CHD7, CHGA, CLOCK, CLTRN, CPLX1, CPLX3,
CPT1A, CRH, CRHBP, CRHR1, CRHR2, CRY1, CRY2, CRYM, CYB5R4, CYP19A1, DAB2, DOC2B, DRD2, DYNLL1, ECRG4, EDN1, EDN3, EFNA5, EIPR1, ENSA, EPHA5, EXOC3L1, FAM3B, FAM3D, FFAR1,
FFAR2, FFAR3, FFAR4, FGA, FGB, FGF23, FGG, FOXA2, FOXD1, FOXO1, FSHB, FSHR, G6PC2, GABBR1, GAL, GALR1, GCG, GCK, GDF9, GHRH, GHRHR, GHRL, GHSR, GIP, GIPR,
GJA1, GLUD1, GNAI1, GNAO1, GNAQ, GNAS, GNAZ, GNRHR, GPER1, GPLD1, GPRC6A, GRP, HADH, HCAR2, HFE, HLA-DRB1, HNF1A, HNF1B, HNF4A, HTR1A, HTR2C, IFNG, IL10, IL10RA, IL11,
IL1B, IL6, IL6R, IL6ST, ILDR1, INHA, INHBA, INHBB, INS, IRS1, IRS2, ISL1, ITSN1, JAGN1, JAK2, KCNA5, KCNB1, KCNJ11, KCNK16, KCNK9, KCNQ1, KISS1, KISS1R, KLF7, LEP,
LIF, LRRC8A, LYN, MAFA, MCU, MIDN, MLXIPL, MRGPRE, MTNR1B, MYB, MYRIP, NADK, NEUROD1, NIBAN2, NKX3-1, NKX6-1, NLGN2, NMB, NMU, NNAT, NOS2, NPFF, NPVF, NR0B2, NR1D1,
NR1H4, OPRK1, OSBP, OSM, OXCT1, OXT, P2RY1, PARK7, PASK, PAX8, PCK2, PDE8B, PDX1, PER2, PICK1, PIM3, PLA2G3, PLA2G6, PPARD, PPARG, PPP3CB, PRKACA, PRKACB, PRKACG, PRKCA,
PRKD1, PRKN, PSMD9, PTPRN, PTPRN2, RAB11B, RAB11FIP1, RAB11FIP2, RAB11FIP3, RAB11FIP5, RAB1A, RAB3A, RAB8B, RAC1, RAPGEF3, RAPGEF4, RASL10B, RBP4, REST, RETN, RFX3, RFX6, RIMS2, RPH3AL, SCG5,
SCT, SELENOT, SERPINA7, SIRT3, SIRT4, SIRT6, SLC16A1, SLC16A10, SLC16A2, SLC17A4, SLC18A2, SLC22A9, SLC25A22, SLC2A2, SLC30A8, SLC3A2, SLC7A5, SLC7A8, SLC8B1, SLC9B2, SLCO1B1, SLCO1C1, SLCO4A1, SNAP23, SNAP25,
SNAPIN, SNX19, SNX4, SOX11, SOX4, SPP1, SRI, SRRM3, SSTR5, STX1A, STX4, STXBP4, SYBU, SYT7, TAC1, TACR1, TACR2, TACR3, TARDBP, TBX3, TCF7L2, TFAP2B, TFR2, TM7SF3, TNF,
TNFSF11, TOR2A, TRPA1, TRPM4, TRPM5, TSPO, TUBB1, TUNAR, UCN, UCN3, UCP2, UQCC2, VAMP7, VAMP8, VIP, WNK4, ZBED6

Exact source: GO:0009914
